METTL2A
Homo sapiens, miEAA, NPInter mature

microRNAs (2):
- hsa-miR-342-3p
- hsa-miR-454-3p
